PMC9753996-jci-132-160767-s182.xlsx-IRF4 assciated-ABCA7 IRF4
Homo sapiens, Enrichr library Rummagene transcription factors

Study: PMC9753996
Set type: gene sets mined from supplementary tables of open-access papers
Resource: https://rummagene.com/

Genes (1004):
RPL15, ELMO1, HELZ2, FCRLA, METTL25B, ZBTB37, EIF3M, OGFR, TAGLN2, CDKN2C, ZNF208, DDX5, CTSS, RPSA, MX1, TXNIP, DNAJC19, PSMG4, MALT1, MBNL3, HNRNPCL1, TMEM18, SPTLC2, RSL1D1, MTX1,
RALY, FDX1, ARMH4, HNRNPA1, SELPLG, SELENOT, ADORA1, INTS1, DNAJA1, FCGR2A, COQ8B, NUDCD3, TESK1, TMEM106A, ZCCHC3, MCU, BOLA2, ANKRD11, PHACTR4, CAPN10, RGS19, MAP3K5, APOBEC3D, NUP153, VOPP1,
CTSZ, IFIT2, CRCP, SSR2, BSDC1, SH2B2, RASSF3, KMT2E, RTP4, MPC2, MCUB, ULK4, IVNS1ABP, PPP2R5A, TAF4, TMEM273, BHLHE40, RFX5, APOBEC3F, MED4, NSD3, TLN1, ZCCHC8, SRXN1, TP53RK,
RICTOR, PFKFB3, IPMK, GAB3, NEUROG3, ADGRG5, TNFRSF17, TLNRD1, WDFY2, DUSP5, METTL1, ZZZ3, IGF2BP1, FGD2, STAT1, WDR26, PAPOLB, MAP4K1, KLHL7, RNF139, MT1X, CNOT4, PM20D1, MPZL1, VPS45,
PRNP, ETV6, DDX3Y, CKS1B, NSMCE4A, GMPS, CCDC134, TENT5C, OSBPL3, HBP1, TRIO, TAF13, ARFIP1, CDKN1B, FBXO4, SPIB, SHFL, HEY2, ATG3, PNPT1, ELL, GTF2F1, COX20, HIVEP1, TRMT112,
ARNT, RPL22L1, RIC1, APOL1, TOR3A, SMOC2, SLC35F5, PON2, GPBP1, SNAPIN, TRIM56, PPP2R5E, PHTF2, NEK8, STIM2, PIK3CA, STX4, APOBEC3G, SPACDR, NIBAN1, FOXN2, USP18, SLC33A2, JPT1, MTFMT,
SNX10, SERTAD2, COG8, MANBAL, CIRBP, ODF2, TRIB1, TMED7, S1PR4, FLAD1, RASSF2, HYCC1, SMARCD2, CEP76, ZC3HAV1, HNRNPC, COP1, IGF2BP3, RBCK1, LLGL1, GSK3B, RASGEF1B, KMO, ARSB, ZBTB42,
PPM1G, PPIG, KIF11, SHKBP1, LRP6, EEF1A1, B3GALNT2, KIF20A, NUB1, WDR89, RPS12, PHIP, UBR2, BLZF1, AGAP3, PMAIP1, BRCA2, RNF34, RPL12, CYREN, GADD45A, SPCS3, FOXC1, BST2, MAD2L1BP,
CD70, RIGI, FOSB, PTTG3P, DLST, TMEM248, DUSP10, WDFY4, TLE4, UTY, IRF2, CD164, TOB2, MGP, PARP10, CAMKK2, PRRC2C, TMED7-TICAM2, ANGEL2, SLBP, CD2AP, ZFP36, CYBC1, GMNN, PNRC2,
OAZ1, FBXO5, EIF1AY, PAX5, UNKL, CCL18, ATAD2B, PML, CDR2L, CYCS, BOLA2B, DENND4A, BAG1, VANGL2, KLHL15, ZNF99, PPP4R3A, CEBPG, TRADD, STARD9, UBE2J1, PCBP1, EHD1, RHPN2P1, YKT6,
USP33, SERBP1, TCIRG1, MCOLN2, CD55, FBXO45, PLA2G2D, TTC17, PPP1R9B, SS18L2, RHOF, MYNN, PIEZO1, PTK2, ZBTB5, KMT2B, BRCC3, TOR1AIP1, LGALS3BP, L3MBTL3, U2AF2, RPS15, SUN1, RNF122, EIF5,
HSPB1, DYNLT1, R3HDM1, BAZ1B, ASPHD2, NRROS, IFIT1B, BCL11A, HSP90AB3P, TERF2IP, ABT1, ABCD1, RNASET2, MRFAP1L1, GLUL, APOBEC3H, HERC6, PDLIM1, SPATS2, PEA15, TMEM243, PSMA3, EEF1A1P5, PTDSS1, RPLP0,
CTDSP1, DGLUCY, TRA2B, GPHRB, DDX60, PDXK, ATF4, SLC9A8, MIS18BP1, ADCK1, SLX4, CAMK1D, CASP8, PARP8, RITA1, TAF15, RABIF, RHPN2, IRF7, SPTLC3, TTC21A, S100A13, DCAF17, NUP42, IGLL1,
ERP29, BTBD7, LYL1, NAMPT, MAP2K2, DIMT1, INTS7, FAM220BP, RGS2, CDC50A, ADAM10, MLLT11, COA4, ZNF428, EMD, ETV3, PLCL2, ZBTB6, IQGAP2, ZNF217, PPP6R1, GAB1, H3-5, INTS6, DNAJC3,
CD300C, CDKN2D, SDCCAG8, LSP1, OMA1, HNRNPCL2, AQP7, DIABLO, NDUFB5, ZNF729, KRTAP5-10, ZNF107, MYBPH, SRP9, DENND4B, COA6, KDELR1, MEF2D, DOCK9, IL6R, ATP11B, INO80, TRIM69, BUD31, CD79A,
PDE3B, INSIG1, UBE2D1, CSNK1G3, FES, YWHAG, FCGR2B, ATF5, CASP7, ANKRD13A, POLD4, CFAP298, SPG21, DRC8, PRKRIP1, CNST, ZNF639, DIPK2A, ZBTB18, CNP, UBE2L6, HPSE2, NOCT, ARPC2, ZNF91,
ANKLE1, HDGF, IGFBP7, PTPRC, LPCAT4, SDCBP, NDUFS5, CENPN, TP53BP2, UHRF1, SBNO1, IL10, ADAP1, FNDC11, CBX4, MRPL42, PPM1E, MTG2, PIK3AP1, POC5, CD28, NOTCH2, GABPB2, GM2A, SCAMP1,
MKRN1, RB1, SLC25A1, DNASE2, AGBL2, APOL6, NASP, POLH, TCERG1, SERHL2, HERC1, CYBA, PRP4K, ARHGAP30, FCGR2C, CMPK2, ITSN2, LYSMD1, NEK7, LGR6, DENND4C, WTAP, DCTD, POLR2A, DTX3L,
GDI2, TTC9C, PABPC1, ATIC, FNDC3A, MKRN4P, SIAH2, APOBEC3B, BTG1, GANC, BARD1, IRF4, RFC2, ENAH, USP1, GNB2, IFIT1, USP42, DENND5A, ENOPH1, LSM8, CALCOCO2, CFAP61, RPS27, MGAT2,
OASL, PVRIG, NAXD, ZNF296, ASCC1, CNPY3, SCMH1, CEBPZ, RO60, MTMR1, STAT2, CREBBP, MAPK1, EBF1, DTX2, RPL27A, TUBA1A, SLC23A1, HACD3, SECTM1, LCOR, CYB561D1, R3HCC1L, SF3B4, PTTG2,
ABCB8, TFRC, PPAT, LINS1, TOMM20, BIRC2, PTGER4, KLHL12, PCGF2, ACTR3, MGME1, SETBP1, CCL3L3, PRCC, SAP30L, ILF3, KRTAP5-7, CRB1, UBR4, SLC25A23, DDIT4, ARHGDIB, USP41P, ZNF384, ECPAS,
OAS1, SNX5, PLD4, ZNF143, PSEN1, NCF2, CARHSP1, STK24, PTTG1, HACD2, FHIP2A, HNRNPA1L3, FYCO1, ARHGAP11A, ZMAT3, UBXN4, EIF2A, GRN, ARHGAP22, ZCWPW2, CAPN8, CHN2, RNF11, DENND1B, ADA,
STX6, PLEKHA1, HROB, PILRB, METTL26, NUCKS1, DUSP12, FBXO11, LZIC, POLI, BCAP31, ZNF516, UCHL5, LBR, PAFAH1B2, STK26, BZW2, RPLP0P6, RAC2, XRCC6, QRICH1, PNRC1, IGLL5, TCP1, MOB1A,
UFSP1, PAPOLA, LAMA5, PBLD, MRPS18A, ORAI2, HNRNPA2B1, DDX6, NABP1, RAI1, SMAD7, ID2, TIFA, SNX17, LZTS2, USP13, HNRNPU, E2F5, TCF3, OTUD4, CTDP1, HADH, PPP1R15B, ARF1, PURA,
ETV1, UBB, DHX37, PAIP1, HS6ST1, PHF12, PHF11, PTPRZ1, NLRC5, DHX9, ATP13A1, EIF4ENIF1, FOXP1, AP1G1, SYPL1, MGST3, SLC39A6, AZI2, UMODL1, AKAP11, SNX25, TMA16, TSTD1, CCNI, TMEM37,
CREBZF, HACE1, SLC25A39, STX7, CCL3, PRKAB2, ADAM22, GOLIM4, DOK3, CDC20, NFKBIA, WBP4, KCTD12, ALOX5, CCNG2, SRSF4, TLR6, ARPC3, RTL6, MAP2K7, NRGN, GPATCH8, BSG, CCDC71L, DESI2,
DDB2, ARID5A, IL23A, ZSWIM6, FMR1, SLFN13, TRERF1, PIAS1, PYGO2, CYTH2, MRPS24, TBK1, VWA8, USF1, CEP170, CBX3, SLC25A22, PDCD1, LY86, ARF4, PANX1, EPSTI1, SERPINC1, PDLIM2, CPSF6,
CYTH1, GEN1, RCOR1, TRIM59, CCL3L1, RNF41, SDE2, UBE2W, RUMY1, S100A11, PLEKHA3, GTF2IRD2, SUCO, STK40, KRTAP5-2, EPRS1, PGGT1B, MLEC, TDRD7, RUMY4, TBC1D7, CCNT2, EIF4A2, TNFSF9, AQP7P3,
ACBD6, CLTC, NCEH1, RAC1, NUP210L, SEC23B, SLC9B2, TIPARP, MAPK8IP3, SGMS1, SEC63, NRDC, CMTR1, SLC39A8, BOLA1, LAT2, CCDC88C, PARP12, TAF4B, UBE3B, FASN, PKM, ZBTB35, HARS2, CHML,
DOT1L, SPOP, CTBP2, CD74, ADK, KIAA0040, GGCT, TRIM25, XXYLT1, CEP350, FAM20B, AQP7B, ADSS2, HNRNPCL4, MKNK2, BRI3BP, WHAMM, IFNLR1, NVL, GNAI3, BCR, LRIG1, CREB5, CLASP1, ILF2,
CAMTA1, BRK1, UGP2, RASGRP2, ZBP1, NLRX1, SUV39H2, UMAD1, IL6ST, HNRNPA1L2, GGPS1, H3-3A, EIF3D, SERHL, CACYBP, MYO1G, HNRNPD, GTF2IRD2B, HERC4, HSP90AB1, TENT2, EIF2AK2, SRP54, STT3B, PGRMC2,
RAP2B, ACTB, CCSAP, ANKRD12, RHEB, TMEM168, NUDT7, CD1D, BCL2L1, PPP2R5C, MCM4, IER5, PTCD3, SLC16A1, TRAF5, CRIP1, ZNF394, TOMM5, NUDT17, ANKRD13D, SMIM14, JMY, DEF8, ST6GALNAC4, PABPC3,
ASXL1, RBX1, IFT122, RWDD1, SH3TC1, AMZ2, CCNL1, CBLL1, AP5S1, MRFAP1, SNX2, SMAGP, DMXL1, ZFAND5, SMG7, CBLL2, TNRC18, TAB1, GDAP2, SH3GLB1, CBFA2T3, NADK, SFT2D3, BBS10, RPSA2,
PPM1K, ZNF326, LRRK2, ANKFY1, ADAM15, SCAMP4, NLRC3, GPHRA, SUMF1, DCAF6, GSAP, BTAF1, MT2A, LNPEP, SOCS1, MOV10, ANP32E, KAZALD1, GTF2A1, MBD2, TTF2, ARV1, JOSD2, GALNT7, LFNG,
SLC30A1, GRAP, GTF2I, RUMY2, ERLEC1, FBXL17, GRWD1, WNK1, SFT2D2, PHF6, TMEM63A, HK2, AMPD3, GRAPL, CDKN1C, FAM220A, LPGAT1, CPQ, ABHD18, FAM91A1, YY1, MRPL24, FYTTD1, CD38, BPHL,
CDK13, EEFSEC, MACC1, CIITA, SFRP4, WASHC4, TMEM62, ARID4B, KDM2A, SNRNP70, SMDT1, SYNCRIP, APOL2, KDM3A, ATP8B2, FCER2, ZNF775, PNN, CDK20, RCSD1, ABL2, CDK2, LRCH4, DEGS1, IRF9,
DAZAP1, NCOA3, RNASE6, SMARCAL1, KLF6, N4BP2L2, SUB1, AHCTF1, GRSF1, SBNO2, BUB1, MS4A1, APH1A, TAF5, PPFIBP2, RAB4A, STX5, BCL7A, SIN3A, ASF1A, IFT57, STRN3, METTL27, IRF2BP2, TMEM109,
S1PR2, RPS6KC1, POU2F1, C1GALT1, RUMY3, CD99L2, RNF213, NUDT4, CGAS, ARHGAP45, GLS, URB2, ZFAND2B, EIF1AX, COG1, ITGB1, PADI1, NUP54, LRIF1, TIMM44, RAF1, BNIP2, MOCOS, PRCD, CLK1,
KLHL18, NUP160, NCOA2, ZNRF2, KLHL6, ACBD3, DDX47, RNF214, CXCR4, DHX58, UBAP2, ERO1B, ZNF800, SLFN11, RIMS3, TMCO1, GTF2B, BCL9, TMED5, GPR18, CDS2, OGDH, QRSL1, MCL1, DDX42,
ANXA2R, TBC1D4, MDM2, PATZ1, CD68, QPCTL, NMI, YIPF1, SPEN, FTL, CDC73, DGKG, TAPBPL, CYP4V2, AFF3, MAN1A1, TRIM8, ECD, HMGA1, TPD52L2, CUL1, MX2, DALRD3, IPO11, EIF4EBP1,
AGO3, WDR54, FUS, CPSF4
